# Cryoglobulinemia

Organism: Homo sapiens
Source: DisGeNET, all sources
Class: Disease or Syndrome

Score 0.1 to 0.3 (4):
TSLP HLA-DRB1 MYD88 NOTCH4

Score below 0.1, mostly text-mined (33):
CXCL10, GPT, TNF, IFNA1, IFNA13, IFNL3, ADK, BCL2, CCR5, CRYGD, HLA-A, IFNG, IGHG3, IL1RN, ITGAM, KIR3DL1, LAG3, MYC, PAEP, PTPN11, CCL2, SMN1, SMN2, TLR2, VCAM1,
VIPR1, IL1R2, NR1D2, CXCL13, IVNS1ABP, TNFSF13B, BTG3, NLRP3

UMLS: C0010403
